CTF1 (Homo sapiens): relations recorded in MSigDB transcription factor motif sets

CTF1 has its expression controlled by GATA3; PAX4; RFX1; ZEB1.